# Gastrointestinal Carcinoid Tumor

Organism: Homo sapiens
Source: Enrichr library DisGeNET
Set type: genes associated with a disease
Resource: https://www.disgenet.org

Genes (224):
MCC, CKAP4, TGFA, ERVK-18, PIK3CA, MSH6, BMPR1B, UVRAG, CTSK, KDR, SOX9, PYCARD, INHA, CAMKMT, FOS, FHIT, BCL2, STAT1, ARF3, ZHX2, TP63, CASP8AP2, SPP1, ESR1, RPS6KB1,
BRCA2, PYROXD1, SLC22A3, CALM1, ERVK-11, RARG, RASSF1, CTNNB1, MLH1, LIN28A, SELENOP, MSH2, CXCL12, NRAS, TNC, MMP1, SRPK1, RAP2B, CD68, RAF1, CGB3, CASP3, MKI67, BCL10, BMPR1A,
SPRY4, CALM2, ERBB2, TNFRSF11A, BAK1, PTPN11, ESR2, POU5F1, RAC1, FOXL2, CISH, GNRHR, MMP2, FGF2, CCND2, EPCAM, MGMT, PTH1R, ERVK-20, KRIT1, PPARG, MARCHF8, FOXO1, WDR19, TNF,
PDPN, CST6, CDH2, CDC25C, CGB5, SLC2A3, RUNX3, PHB2, POLD1, SLC2A14, WDR20, H19-ICR, SOX2, BGLAP, RB1, DIO3, AMH, BMP2, EIF4B, TAL1, PIK3CG, FLT1, ATF7IP, AFP, TSPY3,
NTRK1, KITLG, CSH2, PGGT1B, VCP, CD34, IGFBP4, MIR106B, DCC, ERVW-1, MYLIP, BRCA1, CXCR4, TGFBR2, CDK1, CST5, TP53, APC, RHOC, MDM2, MTOR, ERVK-12, IBSP, BTF3P11, NME2,
SMAD1, SPARC, GATA6, TWIST1, PGF, GREM1, MAPK3, FGFR2, RPE65, NOTCH1, ACVR1, FOXO3, NME1-NME2, CTCF, APEX1, ACE, EGFR, FLI1, AKT1, GH2, FGF13, NFKB1, CEBPB, FST, TNFRSF11B,
ERVK-22, TGFB1, BRAF, ZNF687, CTCFL, MIR126, RHO, GSTP1, PIK3CB, STAT5A, MLXIP, HTC2, RAP1B, CDKN2A, CCL2, CLEC10A, MEG3, DLK1, ACP5, PIK3CD, CASP8, QPCT, GH1, TIMP3, PTHLH,
FOXL1, FGFR3, VEGFA, HIC1, IGHV1-12, TSPY4, EWSR1, TNFSF11, MMP13, MMP9, KIT, SNRPN, CDK2, TSPY1, CGB8, HNF4A, RAB6B, SMAD5, TSPY10, MIB1, APAF1, AMHR2, NANOG, CGA, UCHL1,
GDF9, MIR371A, GPER1, PCNA, KRT8, MIR122, F2R, CALCA, RAB1B, CALM3, TEAD1, PPP1R2C, SMAD3, IGF2, GATA4, EGF, INHBE, IGF1, TFPI2, PTEN, CSH1, MRC1, CD14, RUNX2
